Disease: autosomal dominant thrombophilia due to protein C deficiency
Species: Xenopus tropicalis
Database: Alliance of Genome Resources disease annotations
Description: A thrombophilia characterized by reduced serum levels or impaired activity of PROC and in some patients recurrent venous thrombosis that has material basis in heterozygous mutation in the PROC gene on chromosome 2q14.3.
Identifier: DOID:0111909
Synonyms: hereditary thrombophilia due to protein C deficiency, autosomal dominant; PROC Deficiency, Autosomal Dominant; protein C deficiency, autosomal dominant; THPH3
Parent terms: is a Congenital Thrombotic Disease, due to Protein C Deficiency
Evidence codes: IEA electronic annotation

Associated genes (1):
- proc (protein C, inactivator of coagulation factors Va and VIIIa): implicated via orthology, IEA based on PROC (Hsa)
